Organism: Macaca mulatta
Source: Gene Ontology annotations
Aspect: molecular function
Evidence codes: IEA electronic annotation

Genes annotated directly (2):
- EXTL2 (exostosin like glycosyltransferase 2): enables, IEA
- EXTL3 (exostosin like glycosyltransferase 3): enables, IEA

GO term: glucuronyl-galactosyl-proteoglycan 4-alpha-N-acetylglucosaminyltransferase activity
Catalysis of the reaction: 3-O-(beta-D-GlcA-(1->3)-beta-D-Gal-(1->3)-beta-D-Gal-(1->4)-beta-D-Xyl)-L-seryl-[protein] + UDP-N-acetyl-alpha-D-glucosamine = 3-O-(alpha-D-GlcNAc-(1->4)-beta-D-GlcA-(1->3)-beta-D-Gal-(1->3)-beta-D-Gal-(1->4)-beta-D-Xyl)-L-seryl-[protein] + H+ + UDP.
Identifier: GO:0001888
Parent terms: is a acetylglucosaminyltransferase activity
